# decreased plasmalogen level

Organism: Mus musculus
Source: Mouse Genome Informatics, Mammalian Phenotype annotations of single-gene genotypes

reduction in the amount of the glycerophospholipid class of lipids that contain a vinyl ether moiety at the sn-1-position of the glycerol backbone and are and enriched in polyunsaturated fatty acids at the sn-2 position of the glycerol backbone

Genes whose perturbation gives this phenotype (4):
- Peds1 (plasmanylethanolamine desaturase 1): Peds1<tm1a(KOMP)Wtsi>/Peds1<tm1a(KOMP)Wtsi> PMID:32209662; Peds1<tm1a(KOMP)Wtsi>/Peds1<tm1a(KOMP)Wtsi> PMID:36690320
- Pex10 (peroxisomal biogenesis factor 10): Pex10<m1Nisw>/Pex10<m1Nisw> PMID:25176044; Pex10<m1Nisw>/Pex10<+> PMID:25176044
- Sgms1 (sphingomyelin synthase 1): Sgms1<Gt(E201D11)Wrst>/Sgms1<Gt(E201D11)Wrst> PMID:27788151
- Tysnd1 (trypsin domain containing 1): Tysnd1<tm1.1Arte>/Tysnd1<tm1.1Arte> PMID:23459139

Identifier: MP:0012216
Synonyms: reduced plasmalogen level
Parent terms: is a abnormal plasmalogen level; is a decreased lipid level
Child terms with annotated genes: decreased brain plasmalogen level (1)
